# autosomal recessive chronic granulomatous disease 2

Organism: Rattus norvegicus
Source: Alliance of Genome Resources disease annotations
Evidence codes: IEA electronic annotation

A chronic granulomatous disease characterized by autosomal recessive inheritance that has material basis in mutation in the NCF2 gene on chromosome 1q25.

Associated genes (1):
- Ncf2 (neutrophil cytosolic factor 2): implicated via orthology, IEA based on NCF2 (Hsa)

Identifier: DOID:0070191
Synonyms: autosomal recessive CGD, cytochrome B-positive, type II; autosomal recessive chronic granulomatous disease, cytochrome B-positive, type 2; autosomal recessive chronic granulomatous disease cytochrome b-positive type II; CDG2; CGD2; chronic granulomatous disease due to deficiency of NCF-2
Parent terms: is a autosomal recessive disease; is a chronic granulomatous disease
